Organism: Canis lupus familiaris
Source: Gene Ontology annotations
Aspect: molecular function
Evidence codes: IBA biological aspect of ancestor; IEA electronic annotation

Genes annotated directly (1):
- SLC5A7 (solute carrier family 5 member 7): enables, IBA; IEA

GO term: choline:sodium symporter activity
Enables the transfer of a solute or solutes from one side of a membrane to the other according to the reaction: choline(out) + Na+(out) = choline(in) + Na+(in).
Identifier: GO:0005307
Synonyms: sodium/choline symporter activity
Parent terms: is a choline transmembrane transporter activity; is a solute:sodium symporter activity
